TAF3 (TATA-box binding protein associated factor 3)
Homo sapiens, TransmiR v3, ChIP-seq

Level 1: binding at a predicted promoter (158):
hsa-let-7a-2, hsa-let-7a-3, hsa-let-7b, hsa-mir-100, hsa-mir-101-1, hsa-mir-10392, hsa-mir-10393, hsa-mir-10394, hsa-mir-10396a, hsa-mir-10397, hsa-mir-10399, hsa-mir-10400, hsa-mir-10401, hsa-mir-10526, hsa-mir-1179, hsa-mir-1205, hsa-mir-1206, hsa-mir-1207, hsa-mir-12114, hsa-mir-12115, hsa-mir-12119, hsa-mir-12127, hsa-mir-12129, hsa-mir-12130, hsa-mir-1225,
hsa-mir-1227, hsa-mir-1234, hsa-mir-1244-1, hsa-mir-125b-1, hsa-mir-1271, hsa-mir-128-1, hsa-mir-1289-1, hsa-mir-129-2, hsa-mir-1302-10, hsa-mir-1302-2, hsa-mir-1302-3, hsa-mir-1302-9, hsa-mir-146b, hsa-mir-1538, hsa-mir-17, hsa-mir-1843, hsa-mir-18a, hsa-mir-196b, hsa-mir-197, hsa-mir-19a, hsa-mir-19b-1, hsa-mir-20a, hsa-mir-2355, hsa-mir-23b, hsa-mir-24-1,
hsa-mir-2467, hsa-mir-27b, hsa-mir-2861, hsa-mir-30b, hsa-mir-30d, hsa-mir-3143, hsa-mir-3155a, hsa-mir-3180-1, hsa-mir-3180-2, hsa-mir-3180-3, hsa-mir-3180-4, hsa-mir-3180-5, hsa-mir-3184, hsa-mir-3188, hsa-mir-3190, hsa-mir-3195, hsa-mir-3198-2, hsa-mir-3199-1, hsa-mir-34a, hsa-mir-3619, hsa-mir-3646, hsa-mir-3648-1, hsa-mir-3648-2, hsa-mir-3658, hsa-mir-3671,
hsa-mir-3677, hsa-mir-3678, hsa-mir-3913-1, hsa-mir-3913-2, hsa-mir-3919, hsa-mir-3928, hsa-mir-3960, hsa-mir-4440, hsa-mir-4441, hsa-mir-4442, hsa-mir-4508, hsa-mir-4511, hsa-mir-4515, hsa-mir-4522, hsa-mir-4638, hsa-mir-4647, hsa-mir-4660, hsa-mir-4664, hsa-mir-4669, hsa-mir-4674, hsa-mir-4678, hsa-mir-4697, hsa-mir-4707, hsa-mir-4709, hsa-mir-4712,
hsa-mir-4713, hsa-mir-4737, hsa-mir-4754, hsa-mir-4757, hsa-mir-4762, hsa-mir-4763, hsa-mir-4779, hsa-mir-4794, hsa-mir-4795, hsa-mir-5088, hsa-mir-5092, hsa-mir-5188, hsa-mir-548au, hsa-mir-548aw, hsa-mir-548f-3, hsa-mir-550a-1, hsa-mir-555, hsa-mir-5584, hsa-mir-564, hsa-mir-5693, hsa-mir-5696, hsa-mir-5703, hsa-mir-5787, hsa-mir-591, hsa-mir-6073,
hsa-mir-6081, hsa-mir-6090, hsa-mir-6129, hsa-mir-613, hsa-mir-639, hsa-mir-640, hsa-mir-6511a-2, hsa-mir-6529, hsa-mir-658, hsa-mir-670, hsa-mir-6724-1, hsa-mir-6724-3, hsa-mir-6770-2, hsa-mir-6789, hsa-mir-6831, hsa-mir-6832, hsa-mir-6842, hsa-mir-6854, hsa-mir-6859-2, hsa-mir-6862-1, hsa-mir-7-2, hsa-mir-7112, hsa-mir-7705, hsa-mir-7845, hsa-mir-8055,
hsa-mir-8075, hsa-mir-8078, hsa-mir-9-1, hsa-mir-92a-1, hsa-mir-940, hsa-mir-9851, hsa-mir-9898, hsa-mir-9903

Level 2: binding at a promoter supported by high-throughput data (367):
hsa-let-7a-1, hsa-let-7d, hsa-let-7f-1, hsa-let-7g, hsa-let-7i, hsa-mir-103a-1, hsa-mir-103a-2, hsa-mir-107, hsa-mir-1181, hsa-mir-1204, hsa-mir-1224, hsa-mir-1226, hsa-mir-1229, hsa-mir-1236, hsa-mir-1238, hsa-mir-1248, hsa-mir-1254-1, hsa-mir-1255a, hsa-mir-1256, hsa-mir-1262, hsa-mir-1266, hsa-mir-1273c, hsa-mir-1273d, hsa-mir-1276, hsa-mir-1278,
hsa-mir-1281, hsa-mir-1287, hsa-mir-1288, hsa-mir-1291, hsa-mir-1292, hsa-mir-1293, hsa-mir-1294, hsa-mir-1296, hsa-mir-1302-11, hsa-mir-1304, hsa-mir-1306, hsa-mir-1307, hsa-mir-1322, hsa-mir-1343, hsa-mir-141, hsa-mir-148b, hsa-mir-151a, hsa-mir-181a-1, hsa-mir-181b-1, hsa-mir-1825, hsa-mir-186, hsa-mir-1909, hsa-mir-191, hsa-mir-1914, hsa-mir-196a-1,
hsa-mir-200a, hsa-mir-200b, hsa-mir-200c, hsa-mir-21, hsa-mir-2110, hsa-mir-2276, hsa-mir-2278, hsa-mir-23a, hsa-mir-24-2, hsa-mir-27a, hsa-mir-2909, hsa-mir-3064, hsa-mir-30c-1, hsa-mir-30e, hsa-mir-31, hsa-mir-3115, hsa-mir-3120, hsa-mir-3121, hsa-mir-3122, hsa-mir-3130-2, hsa-mir-3133, hsa-mir-3136, hsa-mir-3137, hsa-mir-3138, hsa-mir-3140,
hsa-mir-3146, hsa-mir-3150a, hsa-mir-3153, hsa-mir-3157, hsa-mir-3158-1, hsa-mir-3160-1, hsa-mir-3164, hsa-mir-3173, hsa-mir-3175, hsa-mir-3177, hsa-mir-3189, hsa-mir-3193, hsa-mir-3199-2, hsa-mir-32, hsa-mir-3200, hsa-mir-320a, hsa-mir-33a, hsa-mir-33b, hsa-mir-3605, hsa-mir-3607, hsa-mir-361, hsa-mir-3611, hsa-mir-3614, hsa-mir-3615, hsa-mir-3618,
hsa-mir-3620, hsa-mir-3651, hsa-mir-3652, hsa-mir-3657, hsa-mir-3662, hsa-mir-3679, hsa-mir-3680-1, hsa-mir-3680-2, hsa-mir-3684, hsa-mir-378d-2, hsa-mir-378j, hsa-mir-3912, hsa-mir-3917, hsa-mir-3939, hsa-mir-3941, hsa-mir-3942, hsa-mir-3944, hsa-mir-423, hsa-mir-425, hsa-mir-429, hsa-mir-4292, hsa-mir-4295, hsa-mir-4306, hsa-mir-4308, hsa-mir-4315-1,
hsa-mir-4315-2, hsa-mir-4422, hsa-mir-4436b-1, hsa-mir-4444-1, hsa-mir-4448, hsa-mir-4449, hsa-mir-4452, hsa-mir-4453, hsa-mir-4459, hsa-mir-4467, hsa-mir-4470, hsa-mir-4482, hsa-mir-4485, hsa-mir-4498, hsa-mir-4503, hsa-mir-4504, hsa-mir-4517, hsa-mir-4523, hsa-mir-4633, hsa-mir-4635, hsa-mir-4639, hsa-mir-4642, hsa-mir-4644, hsa-mir-4648, hsa-mir-4651,
hsa-mir-4655, hsa-mir-4657, hsa-mir-4659a, hsa-mir-4663, hsa-mir-4666a, hsa-mir-4668, hsa-mir-4673, hsa-mir-4676, hsa-mir-4684, hsa-mir-4691, hsa-mir-4706, hsa-mir-4720, hsa-mir-4722, hsa-mir-4723, hsa-mir-4727, hsa-mir-4730, hsa-mir-4738, hsa-mir-4741, hsa-mir-4742, hsa-mir-4744, hsa-mir-4749, hsa-mir-4751, hsa-mir-4753, hsa-mir-4755, hsa-mir-4761,
hsa-mir-4765, hsa-mir-4769, hsa-mir-4771-2, hsa-mir-4782, hsa-mir-4786, hsa-mir-4804, hsa-mir-491, hsa-mir-499a, hsa-mir-5001, hsa-mir-5006, hsa-mir-5009, hsa-mir-5047, hsa-mir-5089, hsa-mir-5090, hsa-mir-5091, hsa-mir-5094, hsa-mir-5187, hsa-mir-5192, hsa-mir-5194, hsa-mir-544b, hsa-mir-548am, hsa-mir-548ar, hsa-mir-548c, hsa-mir-548d-1, hsa-mir-548e,
hsa-mir-548k, hsa-mir-548o-2, hsa-mir-550a-2, hsa-mir-550a-3, hsa-mir-553, hsa-mir-554, hsa-mir-558, hsa-mir-5581, hsa-mir-5588, hsa-mir-559, hsa-mir-561, hsa-mir-562, hsa-mir-566, hsa-mir-567, hsa-mir-5687, hsa-mir-5690, hsa-mir-5697, hsa-mir-576, hsa-mir-578, hsa-mir-580, hsa-mir-581, hsa-mir-583, hsa-mir-589, hsa-mir-590, hsa-mir-593,
hsa-mir-597, hsa-mir-601, hsa-mir-607, hsa-mir-6070, hsa-mir-611, hsa-mir-612, hsa-mir-6125, hsa-mir-6132, hsa-mir-6133, hsa-mir-614, hsa-mir-616, hsa-mir-619, hsa-mir-623, hsa-mir-624, hsa-mir-625, hsa-mir-629, hsa-mir-630, hsa-mir-632, hsa-mir-634, hsa-mir-636, hsa-mir-644a, hsa-mir-647, hsa-mir-648, hsa-mir-6505, hsa-mir-6509,
hsa-mir-6511a-1, hsa-mir-6511b-1, hsa-mir-6511b-2, hsa-mir-6512, hsa-mir-6514, hsa-mir-6515, hsa-mir-6516, hsa-mir-659, hsa-mir-664a, hsa-mir-6728, hsa-mir-6729, hsa-mir-6733, hsa-mir-6734, hsa-mir-6739, hsa-mir-6740, hsa-mir-6741, hsa-mir-6747, hsa-mir-6748, hsa-mir-6749, hsa-mir-6750, hsa-mir-6753, hsa-mir-6755, hsa-mir-6758, hsa-mir-6759, hsa-mir-6761,
hsa-mir-6762, hsa-mir-6766, hsa-mir-6769a, hsa-mir-6770-1, hsa-mir-6770-3, hsa-mir-6775, hsa-mir-6777, hsa-mir-6778, hsa-mir-6779, hsa-mir-6781, hsa-mir-6783, hsa-mir-6785, hsa-mir-6786, hsa-mir-6787, hsa-mir-6797, hsa-mir-6798, hsa-mir-6801, hsa-mir-6802, hsa-mir-6803, hsa-mir-6804, hsa-mir-6805, hsa-mir-6806, hsa-mir-6807, hsa-mir-6811, hsa-mir-6812,
hsa-mir-6814, hsa-mir-6817, hsa-mir-6819, hsa-mir-6821, hsa-mir-6824, hsa-mir-6825, hsa-mir-6826, hsa-mir-6827, hsa-mir-6837, hsa-mir-6838, hsa-mir-6839, hsa-mir-6840, hsa-mir-6844, hsa-mir-6846, hsa-mir-6847, hsa-mir-6848, hsa-mir-6849, hsa-mir-6850, hsa-mir-6855, hsa-mir-6859-1, hsa-mir-6859-3, hsa-mir-6862-2, hsa-mir-6864, hsa-mir-6865, hsa-mir-6866,
hsa-mir-6868, hsa-mir-6869, hsa-mir-6876, hsa-mir-6877, hsa-mir-6878, hsa-mir-6881, hsa-mir-6884, hsa-mir-6888, hsa-mir-6889, hsa-mir-6890, hsa-mir-6893, hsa-mir-6894, hsa-mir-6895, hsa-mir-7-1, hsa-mir-7106, hsa-mir-7108, hsa-mir-7109, hsa-mir-7110, hsa-mir-7111, hsa-mir-7113, hsa-mir-7114, hsa-mir-7150, hsa-mir-7161, hsa-mir-744, hsa-mir-761,
hsa-mir-762, hsa-mir-765, hsa-mir-766, hsa-mir-769, hsa-mir-7706, hsa-mir-7851, hsa-mir-7856, hsa-mir-7976, hsa-mir-8066, hsa-mir-8072, hsa-mir-8077, hsa-mir-8086, hsa-mir-877, hsa-mir-933, hsa-mir-937, hsa-mir-939, hsa-mir-943
